cryoglobulinemic
Homo sapiens, Harmonizome dataset GeneRIF Biological Term Annotations

Set type: biological term
Association: gene-biological term associations from literature-supported statements describing functions of genes
Measurement: association by literature curation

Genes (9):
- HLA-DQB1 (major histocompatibility complex, class II, DQ beta 1)
- CXCL10 (C-X-C motif chemokine ligand 10)
- IL1B (interleukin 1 beta)
- BCL2 (BCL2 apoptosis regulator)
- CXCL9 (C-X-C motif chemokine ligand 9)
- IFNL3 (interferon lambda 3)
- FN1 (fibronectin 1)
- TFPI2 (tissue factor pathway inhibitor 2)
- HLA-DRB1 (major histocompatibility complex, class II, DR beta 1)
